Organism: Mus musculus
Source: Gene Ontology annotations
Aspect: biological process
Evidence codes: IDA direct assay; IEA electronic annotation; IMP mutant phenotype; ISO sequence orthology; ISS sequence or structural similarity; NAS non-traceable author statement

Genes annotated directly (35):
- Flt3 (FMS-like tyrosine kinase 3): acts upstream of or within, IMP PMID:20457904
- Tlr4 (toll-like receptor 4): involved in, IDA PMID:15356140; IDA PMID:28098138; IEA; ISO
- Mapk14 (mitogen-activated protein kinase 14): involved in, ISO
- Rela (Rela proto-oncogene, NFKB subunit): acts upstream of or within, IDA PMID:14568984 | involved in, IEA
- Plcb1 (phospholipase C, beta 1): involved in, IMP PMID:9444325
- Irf8 (interferon regulatory factor 8): acts upstream of or within, IMP (positively regulates interleukin-12 production) PMID:9348310
- Irf1 (interferon regulatory factor 1): acts upstream of or within, IDA PMID:14568984; IMP PMID:14568984
- Tlr9 (toll-like receptor 9): involved in, IDA PMID:15356140
- Mdk (midkine): involved in, ISS; IEA; ISO
- Ido1 (indoleamine 2,3-dioxygenase 1): acts upstream of or within, IMP (positively regulates interleukin-12 production) PMID:19234212
- Tlr2 (toll-like receptor 2): involved in, IDA PMID:15356140
- Ccl19 (C-C motif chemokine ligand 19): acts upstream of, IDA PMID:15845453
- Clec7a (C-type lectin domain family 7, member a): involved in, ISO
- Plcg2 (phospholipase C, gamma 2): involved in, IMP (occurs in macrophage; part of macrophage activation involved in immune response) PMID:22041900
- Traf6 (TNF receptor-associated factor 6): acts upstream of or within, IMP PMID:14499111
- Ccr7 (C-C motif chemokine receptor 7): involved in, IMP PMID:15845453
- Tnfsf4 (tumor necrosis factor (ligand) superfamily, member 4): involved in, IMP PMID:20844189
- Tirap (toll-interleukin 1 receptor (TIR) domain-containing adaptor protein): involved in, IMP PMID:12447442
- Ifng (interferon gamma): acts upstream of or within, IDA PMID:14568984; IDA (positively regulates interleukin-12 production) PMID:9348310 | involved in, ISO
- Cd36 (CD36 molecule): acts upstream of or within, IMP (positively regulates interleukin-12 production) PMID:16061696
- Nod2 (nucleotide-binding oligomerization domain containing 2): acts upstream of or within, IMP (positively regulates interleukin-12 production) PMID:14560001; IDA (positively regulates interleukin-12 production) PMID:15220916; IMP (positively regulates interleukin-12 production) PMID:15220916; IMP (positively regulates interleukin-12 production) PMID:15692051
- Lep (leptin): involved in, IDA PMID:9438411
- Tnfsf9 (tumor necrosis factor (ligand) superfamily, member 9): involved in, ISO; IEA
- Rel (Rel proto-oncogene, NFKB subunit): acts upstream of or within, IMP PMID:14568984 | involved in, IEA
- Scimp (SLP adaptor and CSK interacting membrane protein): involved in, IMP PMID:28098138
- Isl1 (ISL1 transcription factor, LIM/homeodomain): involved in, IDA PMID:22727192
- Tlr3 (toll-like receptor 3): involved in, IDA PMID:15356140
- Laptm5 (lysosomal-associated protein transmembrane 5): involved in, IMP (happens during toll-like receptor 4 signaling pathway; occurs in macrophage) PMID:22733818
- Tlr6 (toll-like receptor 6): involved in, NAS PMID:11686851
- Cd40lg (CD40 ligand): involved in, ISO; IEA
- Il17a (interleukin 17A): acts upstream of or within, ISO
- Unc93b1 (unc-93 homolog B1, TLR signaling regulator): acts upstream of or within, IMP PMID:20457904
- Cd40 (CD40 antigen): acts upstream of or within, IDA (positively regulates interleukin-12 production) PMID:15240714
- Defb25 (defensin beta 25): involved in, ISO
- Ltb (lymphotoxin B): involved in, IMP PMID:17982081

Genes annotated directly: involved in, IEA; ISO (10):
Irf5 Il23a Il23r Syk Il12b Mapk11 Hmgb1 Il16 Hspd1 Ager

Shown not to apply (1):
- Tnfsf18 (tumor necrosis factor (ligand) superfamily, member 18): involved in, IMP PMID:24107315

GO term: positive regulation of interleukin-12 production
Any process that activates or increases the frequency, rate, or extent of interleukin-12 production.
Identifier: GO:0032735
Synonyms: positive regulation of IL-12 production; up regulation of interleukin-12 production; up-regulation of interleukin-12 production; upregulation of interleukin-12 production
Parent terms: is a positive regulation of cytokine production; is a regulation of interleukin-12 production
Regulates: positively regulates interleukin-12 production
